PTPRH
Homo sapiens, Harmonizome dataset Pathway Commons Protein-Protein Interactions

protein tyrosine phosphatase, receptor type, H. The protein encoded by this gene is a member of the protein tyrosine phosphatase (PTP) family. PTPs are known to be signaling molecules that regulate a variety of cellular processes including cell growth, differentiation, mitotic cycle, and oncogenic transformation. This PTP possesses an extracellular region, a single transmembrane region, and a single intracytoplasmic catalytic domain, and thus represents a receptor-type PTP. The extracellular region contains eight fibronectin type III-like repeats and multiple N-glycosylation sites. The gene was shown to be expressed primarily in brain and liver, and at a lower level in heart and stomach. It was also found to be expressed in several cancer cell lines, but not in the corresponding normal tissues. Alternative splicing results in multiple transcript variants. [provided by RefSeq, Jun 2009] (NCBI Entrez Gene Database, 5794)

Link: http://www.ncbi.nlm.nih.gov/gene/5794
Set type: interacting protein
Association: protein-protein associations from low-throughput or high-throughput protein-protein interaction data
Measurement: association by data aggregation

Genes (83):
- ABCC3 (ATP binding cassette subfamily C member 3)
- ABHD16A (abhydrolase domain containing 16A, phospholipase)
- ACER3 (alkaline ceramidase 3)
- ACO2 (aconitase 2)
- ACTG1 (actin gamma 1)
- ACTG2 (actin gamma 2, smooth muscle)
- AGR2 (anterior gradient 2, protein disulphide isomerase family member)
- AIFM1 (apoptosis inducing factor mitochondria associated 1)
- ALDOA (aldolase, fructose-bisphosphate A)
- ANXA2 (annexin A2)
- ANXA6 (annexin A6)
- APRT (adenine phosphoribosyltransferase)
- ARAF (A-Raf proto-oncogene, serine/threonine kinase)
- ASS1 (argininosuccinate synthase 1)
- BCAR1 (BCAR1 scaffold protein, Cas family member)
- CAB39L (calcium binding protein 39 like)
- CAPN5 (calpain 5)
- CKAP4 (cytoskeleton associated protein 4)
- CKB (creatine kinase B)
- CLIC1 (CLIC family member 1)
- COPA (coat protein complex I subunit alpha)
- CTSB (cathepsin B)
- CUTA (cutA divalent cation tolerance homolog)
- DDX47 (DEAD-box helicase 47)
- DES (desmin)
- DOK1 (docking protein 1)
- EEF1G (eukaryotic translation elongation factor 1 gamma)
- EEF2 (eukaryotic translation elongation factor 2)
- EIF2A (eukaryotic translation initiation factor 2A)
- ELP6 (elongator acetyltransferase complex subunit 6)
- EXOC3 (exocyst complex component 3)
- FBXO32 (F-box protein 32)
- FCGBP (Fc gamma binding protein)
- FLNB (filamin B)
- FLNC (filamin C)
- GABARAP (GABA type A receptor-associated protein)
- GHR (growth hormone receptor)
- GSTP1 (glutathione S-transferase pi 1)
- HSD17B3 (hydroxysteroid 17-beta dehydrogenase 3)
- IGKC (immunoglobulin kappa constant)
- IL20RA (interleukin 20 receptor subunit alpha)
- LCK (LCK proto-oncogene, Src family tyrosine kinase)
- LGALS4 (galectin 4)
- MAP2K6 (mitogen-activated protein kinase kinase 6)
- MAPK1 (mitogen-activated protein kinase 1)
- MLH1 (mutL homolog 1)
- MUC2 (mucin 2, oligomeric mucus/gel-forming)
- MYL6 (myosin light chain 6)
- NCF4 (neutrophil cytosolic factor 4)
- NDFIP2 (Nedd4 family interacting protein 2)
- NDRG1 (N-myc downstream regulated 1)
- NDUFS8 (NADH:ubiquinone oxidoreductase core subunit S8)
- NONO (non-POU domain containing octamer binding)
- NT5C3B (5'-nucleotidase, cytosolic IIIB)
- PARP12 (poly(ADP-ribose) polymerase family member 12)
- PARVA (parvin alpha)
- PLPP2 (phospholipid phosphatase 2)
- PMS2 (PMS1 homolog 2, mismatch repair system component)
- PTGDS (prostaglandin D2 synthase)
- PTK2 (protein tyrosine kinase 2)
- PTP4A2 (protein tyrosine phosphatase 4A2)
- PXN (paxillin)
- RAD23B (RAD23 nucleotide excision repair protein B)
- RAPGEFL1 (Rap guanine nucleotide exchange factor like 1)
- RPS16 (ribosomal protein S16)
- RPS2 (ribosomal protein S2)
- RPS5 (ribosomal protein S5)
- RRBP1 (ribosome binding protein 1)
- SEC61A1 (SEC61 translocon subunit alpha 1)
- SELENBP1 (selenium binding protein 1)
- SERPINF1 (serpin family F member 1)
- SLC25A23 (solute carrier family 25 member 23)
- SPTAN1 (spectrin alpha, non-erythrocytic 1)
- SQSTM1 (sequestosome 1)
- STAP2 (signal transducing adaptor family member 2)
- TAGLN (transgelin)
- TMSB4X (thymosin beta 4 X-linked)
- TPRG1L (tumor protein p63 regulated 1 like)
- TRIM23 (tripartite motif containing 23)
- TXN2 (thioredoxin 2)
- VAMP8 (vesicle associated membrane protein 8)
- VPS51 (VPS51 subunit of GARP complex)
- ZER1 (zyg-11 related cell cycle regulator)
